Exc L5 THEMIS RGPD6 - Brain
Homo sapiens, Enrichr library HuBMAP ASCTplusB augmented 2022

Set type: marker genes of a cell type
Resource: https://hubmapconsortium.github.io/ccf-asct-reporter/

Genes (103):
ADAMTS1, ADD3, AHNAK, AK5, ANGPT1, ANKRD28, ANO3, ANTXR1, ASPA, BCAS1, CABP1, CCK, CLCA4, CNDP1, CREG2, CRIM1, DDR2, DOCK1, EGFR, EMP1, ERMN, FAT1, FERMT2, FGF2, FRMD6,
FSTL1, GABRA4, GALNTL5, GDA, GJA1, GNG12, GOLIM4, HCN1, HEG1, HLF, HS3ST2, HTR2A, IPCEF1, IRAG2, ITGAV, ITPRID2, JAKMIP1, KLK7, LAMA4, LHFPL6, LOC105371663, LTBP1, MATK, MBP, MCHR2,
MEF2C, MEPE, MLIP, MOBP, MOG, MYLK, NCKAP1, NECAB1, OMG, OPALIN, OR14I1, PALLD, PARVA, PDGFRB, PDLIM5, PRKD1, PRRX1, PTPN11, PTPN21, PTPRG, RASAL1, RASGRF2, REPS2, RHOBTB3, RXFP1,
SAMD4A, SASH1, SCARA3, SCN2B, SEC14L5, SH2D1B, SIDT1, SLC24A2, SLC60A1, SLC7A11, SMIM43, SNTB1, SPARC, SPTBN1, SRPX, STAT4, TAFA1, TEAD1, TESPA1, TF, THEMIS, TJP1, TRAK2, VIP, WWTR1,
YAP1, ZNF365, ZNF831
